Transcription factor: GATA6 (GATA binding protein 6)
Species: Homo sapiens
Database: TFLink, small-scale evidence

Targets (10):
- ABCA3 (ATP binding cassette subfamily A member 3): chromatin immunoprecipitation assay, inferred by curator [GTRD, ReMap, TFactS_via_DoRothea]; PMID 22761861, 29126285, 27924024, 17890326
- PLAU (plasminogen activator, urokinase): chromatin immunoprecipitation assay, inferred by curator [GTRD, TRRUST]; PMID 15231498, 29087512, 27924024
- DAB2 (DAB adaptor protein 2): chromatin immunoprecipitation assay, inferred by curator [GTRD, TRRUST]; PMID 16024609, 29087512, 27924024
- APOA1 (apolipoprotein A1): chromatin immunoprecipitation assay, electrophoretic mobility shift assay, inferred by curator [GTRD, HTRI, TRRUST]; PMID 14659877, 22900683, 29087512, 27924024
- SULT2A1 (sulfotransferase family 2A member 1): chromatin immunoprecipitation assay, inferred by curator [GTRD, ReMap, TRRUST]; PMID 29126285, 19497978, 27924024, 29087512, 15388788
- VWF (von Willebrand factor): chromatin immunoprecipitation assay, inferred by curator [GTRD, TRRUST]; PMID 29087512, 12511565, 27924024
- CYP11A1 (cytochrome P450 family 11 subfamily A member 1): chromatin immunoprecipitation assay, inferred by curator [GTRD, TRRUST]; PMID 15284005, 29087512, 27924024
- CAV1 (caveolin 1): chromatin immunoprecipitation assay, inferred by curator [GTRD, ReMap, TRRUST]; PMID 29087512, 29126285, 27924024, 21514437
- DKK1 (dickkopf Wnt signaling pathway inhibitor 1): chromatin immunoprecipitation assay, inferred by curator [GTRD, ReMap, TRRUST]; PMID 21811562, 29087512, 29126285, 27924024
- CYP17A1 (cytochrome P450 family 17 subfamily A member 1): chromatin immunoprecipitation assay, inferred by curator [GTRD, ORegAnno, PAZAR, TRRUST]; PMID 26578589, 18971253, 27924024, 29087512, 14988427, 15284005
